HMOX2 (Homo sapiens): relations recorded in curated interaction databases

HMOX2 interacts with A2M (IntAct/BioGRID) [PMID 21900206]; ABHD5 (IntAct/BioGRID) [PMID 28514442]; ACAA2 (BioGRID) [PMID 31536960]; ACADM (BioGRID) [PMID 31536960]; ADAL (IntAct) [PMID 32814053]; ADIPOR2 (BioGRID) [PMID 35993436]; ADPGK (IntAct/BioGRID) [PMID 26186194, 28514442, 33961781]; AGPS (BioGRID) [PMID 31536960]; AKAP1 (BioGRID) [PMID 34079125]; ALDH9A1 (BioGRID) [PMID 31536960]; ALG2 (IntAct/BioGRID) [PMID 26186194, 28514442, 33961781]; ALG3 (IntAct) [PMID 29547901]; ANLN (BioGRID) [PMID 33961781]; APOE (BioGRID) [PMID 31536960]; APP (IntAct/HPRD) [PMID 12057765, 32814053]; AQP6 (IntAct/BioGRID) [PMID 32296183]; ARF6 (BioGRID) [PMID 34079125]; ARL13B (IntAct/BioGRID) [PMID 32296183]; ARL6IP4 (IntAct) [PMID 32814053]; ARMCX3 (BioGRID) [PMID 31536960]; ASGR2 (IntAct/BioGRID) [PMID 32296183]; ASIC1 (IntAct/BioGRID) [PMID 28514442, 33961781]; ASIC4 (BioGRID) [PMID 33961781]; ASPH (BioGRID) [PMID 31536960]; ATP2A1 (BioGRID) [PMID 34079125].
HMOX2 interacts with ATP2A2 (BioGRID) [PMID 31536960]; ATP5F1B (IntAct/BioGRID) [PMID 21900206, 31536960]; ATP6V1A (BioGRID) [PMID 31536960]; ATP6V1B2 (BioGRID) [PMID 31536960]; ATP6V1E1 (BioGRID) [PMID 31536960]; B3GAT1 (BioGRID) [PMID 34079125]; BAAT (IntAct) [PMID 32814053]; BCAP31 (BioGRID) [PMID 34079125]; BCKDHA (BioGRID) [PMID 31536960]; BCL2L13 (IntAct/BioGRID) [PMID 32296183]; BLOC1S2 (IntAct/BioGRID) [PMID 21900206]; BRWD1 (IntAct) [PMID 32814053]; C3AR1 (IntAct/BioGRID) [PMID 28514442, 33961781]; C3orf36 (IntAct) [PMID 32814053]; CA9 (BioGRID) [PMID 28692057]; CABCOCO1 (BioGRID) [PMID 33961781]; CANX (IntAct/BioGRID) [PMID 29568061, 31536960]; CBX4 (IntAct) [PMID 32814053]; CCDC47 (BioGRID) [PMID 35271311]; CCNF (BioGRID) [PMID 36114006]; CCR1 (BioGRID) [PMID 33961781]; CCR2 (IntAct/BioGRID) [PMID 28298427]; CD27 (BioGRID) [PMID 33961781]; CD74 (IntAct/BioGRID) [PMID 30833792]; CD79A (IntAct/BioGRID) [PMID 32296183].
HMOX2 interacts with CDC42 (BioGRID) [PMID 31871319]; CEBPZ (IntAct/BioGRID) [PMID 21900206]; CEP126 (IntAct/BioGRID/HPRD) [PMID 16169070, 21900206]; CFTR (IntAct) [PMID 36012204]; CIAO1 (BioGRID) [PMID 37689310]; CIMAP1D (IntAct) [PMID 32814053]; CISD2 (IntAct/BioGRID) [PMID 26186194, 28514442, 33961781]; CKAP4 (BioGRID) [PMID 33961781, 34079125]; CLEC4E (BioGRID) [PMID 34709727]; CNST (IntAct) [PMID 32814053]; COA7 (IntAct) [PMID 32814053]; COL10A1 (BioGRID) [PMID 33961781]; COPS6 (IntAct/BioGRID/HPRD) [PMID 16169070]; CORO1C (BioGRID) [PMID 31536960]; CPT1A (BioGRID) [PMID 31536960]; CRB3 (IntAct/BioGRID) [PMID 32296183]; CREB3 (IntAct) [PMID 31515488]; CSNK2A1 (HPRD) [PMID 14527438]; CXADR (BioGRID) [PMID 34079125]; CYC1 (BioGRID) [PMID 31536960]; CYP2C18 (BioGRID) [PMID 33961781]; CYP2C9 (BioGRID) [PMID 34079125]; DDOST (BioGRID) [PMID 35271311]; DDX39A (BioGRID) [PMID 32393512]; DERL1 (BioGRID) [PMID 34079125].
HMOX2 interacts with DHFR2 (BioGRID) [PMID 34079125]; DHX36 (IntAct) [PMID 32814053]; DNAJB6 (BioGRID) [PMID 33961781]; DNAJC1 (BioGRID) [PMID 33957083]; DNAJC25 (BioGRID) [PMID 33957083]; DOT1L (IntAct/BioGRID) [PMID 30021884]; DUSP22 (BioGRID) [PMID 27432908]; DUSP9 (BioGRID) [PMID 27432908]; EBP (IntAct/BioGRID) [PMID 32296183]; ECHS1 (BioGRID) [PMID 31536960]; EEF1G (IntAct/BioGRID/HPRD) [PMID 16169070]; EEF2 (BioGRID) [PMID 31536960]; EGLN3 (BioGRID) [PMID 26972000]; EIF3C (IntAct/BioGRID) [PMID 21900206]; ELL2 (IntAct) [PMID 32814053]; ELOVL4 (IntAct/BioGRID) [PMID 32296183]; ELOVL5 (IntAct/BioGRID) [PMID 32296183, 34079125]; EMC2 (BioGRID) [PMID 31536960]; EMC4 (BioGRID) [PMID 31536960]; EMC8 (BioGRID) [PMID 31536960]; EMD (BioGRID) [PMID 34079125]; ENDOD1 (BioGRID) [PMID 33961781]; ERGIC1 (BioGRID) [PMID 34079125]; ERGIC2 (BioGRID) [PMID 34079125]; ERGIC3 (IntAct/BioGRID) [PMID 32296183].
HMOX2 interacts with EVA1C (BioGRID) [PMID 33961781]; EVC2 (IntAct/BioGRID) [PMID 26638075]; F2RL1 (IntAct/BioGRID) [PMID 28298427]; FAM209A (IntAct/BioGRID) [PMID 32296183]; FAM210B (IntAct/BioGRID) [PMID 32296183]; FAM234A (BioGRID) [PMID 33961781]; FERRY3 (IntAct) [PMID 32814053]; FFAR1 (BioGRID) [PMID 33961781]; FH (BioGRID) [PMID 31536960]; FYN (IntAct) [PMID 32814053]; GET1 (IntAct/BioGRID) [PMID 32296183]; GGH (BioGRID) [PMID 33961781]; GIT1 (IntAct/BioGRID/HPRD) [PMID 16169070, 21900206]; GJD3 (BioGRID) [PMID 34079125]; GNB2 (IntAct/BioGRID) [PMID 26186194, 28514442]; GP5 (BioGRID) [PMID 33961781]; GPC3 (BioGRID) [PMID 33961781]; GPR152 (IntAct/BioGRID) [PMID 32296183]; GPRASP1 (BioGRID/HPRD) [PMID 16169070]; GPX8 (IntAct/BioGRID) [PMID 32296183]; GSK3B (BioGRID) [PMID 30711629]; H3-5 (IntAct) [PMID 32814053]; HAP1 (IntAct/BioGRID/HPRD) [PMID 16169070, 21900206]; HDDC3 (BioGRID) [PMID 33961781]; HLA-C (BioGRID) [PMID 33961781].
HMOX2 interacts with HNF4A (BIND) [PMID 14988562]; HRAS (IntAct) [PMID 30194290]; HSCB (IntAct/BioGRID) [PMID 28380382]; HSD17B11 (BioGRID) [PMID 34079125]; HSD3B7 (BioGRID) [PMID 34079125]; HTR2C (IntAct/BioGRID) [PMID 28514442, 33961781]; IMMT (IntAct/BioGRID) [PMID 21900206]; INPP5K (IntAct/BioGRID) [PMID 21900206]; ITFG1 (IntAct/BioGRID) [PMID 21900206]; IVD (BioGRID) [PMID 31536960]; JADE1 (IntAct/BioGRID) [PMID 21900206]; KCNJ6 (IntAct/BioGRID) [PMID 32296183]; KCNMA1 (BIND/HPRD) [PMID 15528406]; KHSRP (IntAct/BioGRID) [PMID 30021884]; KIF18A (BioGRID) [PMID 33961781]; KRAS (IntAct/BioGRID) [PMID 30194290, 30639242]; LACTB (BioGRID) [PMID 31536960]; LAMP1 (BioGRID) [PMID 34079125]; LAMP2 (BioGRID) [PMID 34079125]; LAMP3 (BioGRID) [PMID 34079125]; LAPTM5 (IntAct/BioGRID) [PMID 32296183]; LDLRAD1 (BioGRID) [PMID 33961781]; LGALS9 (BioGRID) [PMID 31995728]; LMAN1 (BioGRID) [PMID 34079125]; LMBR1L (BioGRID) [PMID 31073040].
HMOX2 interacts with LMF2 (IntAct/BioGRID) [PMID 26186194, 28514442, 33961781]; LMNA (BioGRID) [PMID 24623722, 34079125]; LMNB1 (BioGRID) [PMID 34079125]; LNPK (BioGRID) [PMID 34079125]; LONP1 (BioGRID) [PMID 31536960]; LPAR2 (BioGRID) [PMID 33961781]; LRIF1 (BioGRID/HPRD) [PMID 16169070]; LRPPRC (BioGRID) [PMID 31536960]; LRRC56 (IntAct) [PMID 32814053]; LRRC59 (BioGRID) [PMID 31536960, 34079125]; MARCHF8 (BioGRID) [PMID 32614325]; MARCKS (BioGRID) [PMID 34079125]; MED31 (IntAct/BioGRID/HPRD) [PMID 16169070]; MGST1 (BioGRID) [PMID 31536960]; MGST3 (IntAct/BioGRID) [PMID 32296183]; MICA (BioGRID) [PMID 33961781]; MLST8 (IntAct) [PMID 32814053]; MRM1 (IntAct) [PMID 32814053]; MTNR1A (IntAct/BioGRID) [PMID 26514267]; MYC (BioGRID) [PMID 36424410]; NCAPD3 (IntAct) [PMID 29028794]; NCEH1 (BioGRID) [PMID 33961781]; NDUFA8 (BioGRID) [PMID 31536960]; NDUFB8 (BioGRID) [PMID 31536960]; NDUFS1 (BioGRID) [PMID 31536960].
HMOX2 interacts with NDUFS2 (IntAct/BioGRID) [PMID 21900206]; NDUFS3 (BioGRID) [PMID 31536960]; NDUFS7 (BioGRID) [PMID 31536960]; NDUFS8 (BioGRID) [PMID 31536960]; NDUFV1 (BioGRID) [PMID 31536960]; NDUFV2 (BioGRID) [PMID 31536960]; NKRF (IntAct/BioGRID) [PMID 21900206]; NMRAL1 (BioGRID) [PMID 31796584]; NNT (BioGRID) [PMID 31536960]; NOP56 (IntAct/BioGRID) [PMID 30021884]; NR3C1 (IntAct/BioGRID) [PMID 21900206]; NRAS (IntAct/BioGRID) [PMID 30194290, 30639242]; NUDT1 (IntAct) [PMID 32814053]; NUP54 (IntAct) [PMID 32814053]; OST4 (BioGRID) [PMID 35271311]; OTULINL (BioGRID) [PMID 31056421]; P2RY6 (IntAct/BioGRID) [PMID 30833792]; P4HA1 (BioGRID) [PMID 31536960]; PANX1 (BioGRID) [PMID 34079125]; PCNT (IntAct) [PMID 35914814]; PDHA1 (BioGRID) [PMID 31536960]; PDHB (BioGRID) [PMID 31536960]; PGD (BioGRID) [PMID 31536960]; PHB1 (BioGRID) [PMID 31536960]; PHB2 (BioGRID) [PMID 31536960].
HMOX2 interacts with PI4K2A (BioGRID) [PMID 33961781]; PLEKHA4 (BioGRID) [PMID 31091453]; PLXNB2 (IntAct/BioGRID) [PMID 21900206]; POLR2I (IntAct) [PMID 32814053]; POR (BioGRID) [PMID 31536960]; POTEE (IntAct/BioGRID) [PMID 26186194, 28514442, 33961781]; PRAF2 (IntAct/BioGRID) [PMID 26186194, 28514442, 33961781]; PRPH2 (BioGRID) [PMID 33961781]; PTGER4 (IntAct/BioGRID) [PMID 28298427]; PTPN1 (BioGRID) [PMID 26186194, 32877691, 33961781]; PTRH2 (IntAct/BioGRID) [PMID 28514442]; PVR (BioGRID) [PMID 33961781]; PXMP2 (BioGRID) [PMID 34079125]; RAB11A (BioGRID) [PMID 34079125]; RAB2A (BioGRID) [PMID 34079125]; RAB35 (BioGRID) [PMID 34079125]; RAB3B (BioGRID) [PMID 34079125]; RAB5A (BioGRID) [PMID 34079125]; RAB5C (BioGRID) [PMID 34079125]; RAB7A (BioGRID) [PMID 34432599]; RAB9A (BioGRID) [PMID 34079125]; RAC2 (BioGRID) [PMID 31871319]; RBBP4 (IntAct/BioGRID) [PMID 21900206]; RCN2 (BioGRID) [PMID 31536960]; REEP5 (BioGRID) [PMID 34079125].
HMOX2 interacts with RETREG3 (IntAct/BioGRID) [PMID 32296183]; RHOA (BioGRID) [PMID 31871319]; RHOC (BioGRID) [PMID 31871319]; RHOG (BioGRID) [PMID 31871319]; RIF1 (IntAct) [PMID 16169070]; RNASEK (IntAct/BioGRID) [PMID 32296183]; RNF4 (BioGRID) [PMID 29180619]; RPN1 (BioGRID) [PMID 34079125]; RPN2 (BioGRID) [PMID 34079125]; RTN3 (BioGRID) [PMID 33961781]; RTN4 (BioGRID) [PMID 35271311]; RUSC1-AS1 (IntAct) [PMID 32814053]; SAR1A (IntAct/BioGRID) [PMID 32296183]; SEC61B (BioGRID) [PMID 34079125]; SEC62 (BioGRID) [PMID 34079125]; SEC63 (BioGRID) [PMID 33957083, 33961781]; SEMA4G (IntAct) [PMID 32814053]; SETDB1 (IntAct/BioGRID/HPRD) [PMID 16169070]; SGPL1 (IntAct/BioGRID) [PMID 32296183]; SHC1 (IntAct/BioGRID) [PMID 21900206]; SKA2 (IntAct/BioGRID) [PMID 21988832]; SLC30A8 (IntAct/BioGRID) [PMID 32296183]; SMO (IntAct/BioGRID) [PMID 28298427]; SNW1 (IntAct) [PMID 32814053]; SNX5 (IntAct/BioGRID) [PMID 21900206].
HMOX2 interacts with SNX7 (IntAct/BioGRID) [PMID 21900206]; SPSB1 (IntAct) [PMID 32814053]; SQOR (BioGRID) [PMID 31536960]; SSMEM1 (IntAct/BioGRID) [PMID 32296183]; SSR1 (BioGRID) [PMID 34079125]; ST7 (BioGRID) [PMID 29395067]; STIM1 (BioGRID) [PMID 34079125]; STIM2 (BioGRID) [PMID 33961781]; STOM (IntAct/BioGRID) [PMID 32296183]; STX4 (BioGRID) [PMID 34079125]; STX7 (BioGRID) [PMID 34079125]; SYNGR1 (BioGRID) [PMID 26186194]; SYT1 (IntAct/BioGRID) [PMID 32296183]; SYT6 (BioGRID) [PMID 33961781]; SYVN1 (BioGRID) [PMID 32614325]; TACR3 (BioGRID) [PMID 33961781]; TAP1 (IntAct/BioGRID) [PMID 30833792, 33961781]; TCTN2 (IntAct/BioGRID) [PMID 26638075]; TCTN3 (IntAct/BioGRID) [PMID 26638075]; TERF1 (IntAct) [PMID 32814053]; TEX264 (BioGRID) [PMID 33961781]; TGFA (BioGRID) [PMID 33961781]; TGOLN2 (BioGRID) [PMID 35696571]; TMEM14B (IntAct/BioGRID) [PMID 32296183]; TMEM17 (IntAct/BioGRID) [PMID 26638075].
HMOX2 interacts with TMEM205 (IntAct/BioGRID) [PMID 26186194, 28514442, 33961781]; TMEM214 (IntAct/BioGRID) [PMID 26186194, 28514442, 33961781]; TMEM216 (IntAct/BioGRID) [PMID 26638075]; TMPO (BioGRID) [PMID 34079125]; TMPRSS11B (BioGRID) [PMID 34709727]; TMPRSS2 (BioGRID) [PMID 34709727]; TMPRSS4 (BioGRID) [PMID 34709727]; TMT1A (BioGRID) [PMID 34079125]; TMX2 (IntAct/BioGRID) [PMID 32296183]; TRIM13 (BioGRID) [PMID 32614325]; TRIM67 (BioGRID) [PMID 36215168]; TRIM69 (IntAct) [PMID 32814053]; TSPAN15 (BioGRID) [PMID 33961781]; TUFM (BioGRID) [PMID 31536960]; UBE2A (IntAct) [PMID 32814053]; UGT8 (IntAct/BioGRID) [PMID 26186194, 28514442, 33961781]; UNC93B1 (IntAct/BioGRID) [PMID 30833792]; UQCRC1 (BioGRID) [PMID 31536960]; UQCRC2 (BioGRID) [PMID 31536960]; UQCRH (BioGRID) [PMID 31536960]; USP19 (IntAct/BioGRID) [PMID 19615732]; VAMP5 (BioGRID) [PMID 33961781]; VCP (BioGRID) [PMID 31536960]; VIPR2 (IntAct/BioGRID) [PMID 28514442, 33961781]; VMA21 (IntAct/BioGRID) [PMID 32296183].
HMOX2 interacts with VOPP1 (IntAct) [PMID 16169070]; WIF1 (BioGRID) [PMID 33961781]; ZC2HC1C (IntAct) [PMID 32814053]; ZFP28 (IntAct/BioGRID) [PMID 21900206]; ZNF746 (IntAct/BioGRID) [PMID 21900206]; ZRANB1 (BioGRID) [PMID 35944360].